Organism: Xenopus tropicalis
Source: Gene Ontology annotations
Aspect: cellular component
Evidence codes: IBA biological aspect of ancestor

Genes annotated directly (3):
- atg2a (autophagy related 2A): is active in, IBA
- atg2b (autophagy related 2B): is active in, IBA
- atg5 (autophagy related 5): is active in, IBA

GO term: phagophore
A disk-like structure that expands, rounds up into a cup-shaped structure, and eventually closes around its cargo (for example cytoplasmic components) to become an autophagosome or Cvt vesicle.
Identifier: GO:0061908
Parent terms: is a cellular anatomical structure; part of cytoplasm
